Bacterial Infections and Mycoses
Homo sapiens, Rat Genome Database disease ontology annotations

Infections caused by bacteria and fungi, general, specified, or unspecified.

Identifier: DOID:9004384
Parent terms: is a disease by infectious agent
Child terms with annotated genes: bacterial infectious disease (771); fungal infectious disease (133); Central Nervous System Infections (222); Soft Tissue Infections (1); Toxemia (166); Wound Infection (3)
Further genes annotated only to more specific terms: 882
Evidence codes: IAGP association of genotype and phenotype

Genes annotated directly (1):
- IRAK4 (interleukin 1 receptor associated kinase 4): susceptibility, IAGP PMID:12637671
